GO term: macrophage colony-stimulating factor signaling pathway
Species: Danio rerio
Database: Gene Ontology annotations
Description: The series of molecular signals initiated by the binding of the cytokine macrophage colony-stimulating factor (M-CSF) to its receptor on the surface of a target cell, and ending with the regulation of a downstream cellular process, e.g. transcription.
Identifier: GO:0038145
Synonyms: M-CSF signaling pathway; macrophage colony-stimulating factor signalling pathway
Parent terms: is a cytokine-mediated signaling pathway; part of cellular response to macrophage colony-stimulating factor stimulus
Aspect: biological process
Evidence codes: IEA electronic annotation

Genes annotated directly (2):
- csf1rb (colony stimulating factor 1 receptor, b): involved in, IEA
- csf1ra (colony stimulating factor 1 receptor, a): involved in, IEA
